Organism: Mus musculus
Source: Mouse Genome Informatics, Mammalian Phenotype annotations of single-gene genotypes

Genes whose perturbation gives this phenotype (2):
- Tcof1 (treacle ribosome biogenesis factor 1): Tcof1<tm1Mjd>/Tcof1<+> PMID:10888597
- Hoxb (homeobox B cluster): Hoxb<tm1Brd>/Hoxb<tm1Brd> PMID:10885747

Phenotype: absent glossopharyngeal nerve
absence of the sensory and autonomic axons to the parotid gland, carotid body, posterior third of the tongue; the branchial motor component contains motor fibers that innervate muscles that elevate the pharynx and larynx, and the tympanic branch supplies parasympathetic fibers to the otic ganglion
Identifier: MP:0004570
Parent terms: is a abnormal glossopharyngeal nerve morphology
